# GOBP_ACTIN_FILAMENT_BASED_MOVEMENT

Organism: Homo sapiens
Source: MSigDB 2026.2.Hs, GO biological process

actin filament-based movement

Members (137):
- ACTA2 (actin alpha 2, smooth muscle)
- ACTC1 (actin alpha cardiac muscle 1)
- ACTN4 (actinin alpha 4)
- ADCY10 (adenylate cyclase 10)
- ADORA1 (adenosine A1 receptor)
- ADRB2 (adrenoceptor beta 2)
- AKAP9 (A-kinase anchoring protein 9)
- ANK2 (ankyrin 2)
- ATP1A1 (ATPase Na+/K+ transporting subunit alpha 1)
- ATP1A2 (ATPase Na+/K+ transporting subunit alpha 2)
- ATP2A1 (ATPase sarcoplasmic/endoplasmic reticulum Ca2+ transporting 1)
- ATP2A2 (ATPase sarcoplasmic/endoplasmic reticulum Ca2+ transporting 2)
- BIN1 (bridging integrator 1)
- CACNA1C (calcium voltage-gated channel subunit alpha1 C)
- CACNA1D (calcium voltage-gated channel subunit alpha1 D)
- CACNA1G (calcium voltage-gated channel subunit alpha1 G)
- CACNA2D1 (calcium voltage-gated channel auxiliary subunit alpha2delta 1)
- CACNB2 (calcium voltage-gated channel auxiliary subunit beta 2)
- CAMK2D (calcium/calmodulin dependent protein kinase II delta)
- CASQ2 (calsequestrin 2)
- CAV1 (caveolin 1)
- CAV3 (caveolin 3)
- CCDC88C (coiled-coil and HOOK domain protein 88C)
- CTNNA3 (catenin alpha 3)
- DLG1 (discs large MAGUK scaffold protein 1)
- DSC2 (desmocollin 2)
- DSG2 (desmoglein 2)
- DSP (desmoplakin)
- EMP2 (epithelial membrane protein 2)
- EPDR1 (ependymin related 1)
- FGF12 (fibroblast growth factor 12)
- FGF13 (fibroblast growth factor 13)
- FLNA (filamin A)
- FNBP1L (formin binding protein 1 like)
- GATA4 (GATA binding protein 4)
- GJA1 (gap junction protein alpha 1)
- GJA5 (gap junction protein alpha 5)
- GJC1 (gap junction protein gamma 1)
- GPD1L (glycerol-3-phosphate dehydrogenase 1 like)
- GSN (gelsolin)
- HCN4 (hyperpolarization activated cyclic nucleotide gated potassium channel 4)
- JUP (junction plakoglobin)
- KCNA5 (potassium voltage-gated channel subfamily A member 5)
- KCND3 (potassium voltage-gated channel subfamily D member 3)
- KCNE1 (potassium voltage-gated channel subfamily E regulatory subunit 1)
- KCNE2 (potassium voltage-gated channel subfamily E regulatory subunit 2)
- KCNE3 (potassium voltage-gated channel subfamily E regulatory subunit 3)
- KCNE4 (potassium voltage-gated channel subfamily E regulatory subunit 4)
- KCNE5 (potassium voltage-gated channel subfamily E regulatory subunit 5)
- KCNH2 (potassium voltage-gated channel subfamily H member 2)
- KCNJ2 (potassium inwardly rectifying channel subfamily J member 2)
- KCNJ3 (potassium inwardly rectifying channel subfamily J member 3)
- KCNJ5 (potassium inwardly rectifying channel subfamily J member 5)
- KCNJ8 (potassium inwardly rectifying channel subfamily J member 8)
- KCNN2 (potassium calcium-activated channel subfamily N member 2)
- KCNQ1 (potassium voltage-gated channel subfamily Q member 1)
- LIMCH1 (LIM and calponin homology domains 1)
- LUZP1 (leucine zipper protein 1)
- MIR1-1 (microRNA 1-1)
- MIR133A1 (microRNA 133a-1)
- MIR328 (microRNA 328)
- MIR448 (microRNA 448)
- MYBPC3 (myosin binding protein C3)
- MYH1 (myosin heavy chain 1)
- MYH10 (myosin heavy chain 10)
- MYH2 (myosin heavy chain 2)
- MYH3 (myosin heavy chain 3)
- MYH4 (myosin heavy chain 4)
- MYH6 (myosin heavy chain 6)
- MYH7 (myosin heavy chain 7)
- MYH7B (myosin heavy chain 7B)
- MYH8 (myosin heavy chain 8)
- MYH9 (myosin heavy chain 9)
- MYL1 (myosin light chain 1)
- MYL11 (myosin light chain 11)
- MYL2 (myosin light chain 2)
- MYL6 (myosin light chain 6)
- MYL6B (myosin light chain 6B)
- MYLK2 (myosin light chain kinase 2)
- MYO19 (myosin XIX)
- MYO1A (myosin IA)
- MYO1B (myosin IB)
- MYO1C (myosin IC)
- MYO1D (myosin ID)
- MYO1G (myosin IG)
- MYO1H (myosin IH)
- MYO5A (myosin VA)
- MYO6 (myosin VI)
- MYO7A (myosin VIIA)
- MYO7B (myosin VIIB)
- MYO9B (myosin IXB)
- NEDD4L (NEDD4 like E3 ubiquitin protein ligase)
- NOS1 (nitric oxide synthase 1)
- NOS1AP (nitric oxide synthase 1 adaptor protein)
- PARVA (parvin alpha)
- PDE4B (phosphodiesterase 4B)
- PDE4D (phosphodiesterase 4D)
- PDPN (podoplanin)
- PIK3CA (phosphatidylinositol-4,5-bisphosphate 3-kinase catalytic subunit alpha)
- PKP2 (plakophilin 2)
- PLN (phospholamban)
- QKI (QKI, KH domain containing RNA binding)
- RANGRF (RAN guanine nucleotide release factor)
- RNF207 (ring finger protein 207)
- RYR2 (ryanodine receptor 2)
- SCN10A (sodium voltage-gated channel alpha subunit 10)
- SCN11A (sodium voltage-gated channel alpha subunit 11)
- SCN1A (sodium voltage-gated channel alpha subunit 1)
- SCN1B (sodium voltage-gated channel beta subunit 1)
- SCN2A (sodium voltage-gated channel alpha subunit 2)
- SCN2B (sodium voltage-gated channel beta subunit 2)
- SCN3A (sodium voltage-gated channel alpha subunit 3)
- SCN3B (sodium voltage-gated channel beta subunit 3)
- SCN4A (sodium voltage-gated channel alpha subunit 4)
- SCN4B (sodium voltage-gated channel beta subunit 4)
- SCN5A (sodium voltage-gated channel alpha subunit 5)
- SCN7A (sodium voltage-gated channel alpha subunit 7)
- SCN8A (sodium voltage-gated channel alpha subunit 8)
- SCN9A (sodium voltage-gated channel alpha subunit 9)
- SHTN1 (shootin 1)
- SLC9A1 (solute carrier family 9 member A1)
- SNTA1 (syntrophin alpha 1)
- SRI (sorcin)
- STC1 (stanniocalcin 1)
- SUMO1 (small ubiquitin like modifier 1)
- SUN2 (Sad1 and UNC84 domain containing 2)
- SYNE2 (spectrin repeat containing nuclear envelope protein 2)
- TCAP (titin-cap)
- TNNC1 (troponin C1, slow skeletal and cardiac type)
- TNNI3 (troponin I3, cardiac type)
- TNNT2 (troponin T2, cardiac type)
- TPM1 (tropomyosin 1)
- TRPM4 (transient receptor potential cation channel subfamily M member 4)
- TTN (titin)
- VIL1 (villin 1)
- WASL (WASP like actin nucleation promoting factor)
- WIPF1 (WAS/WASL interacting protein family member 1)

Exact source: GO:0030048
